Organism: Rattus norvegicus
Source: Gene Ontology annotations
Aspect: biological process
Evidence codes: IBA biological aspect of ancestor; IEA electronic annotation; IMP mutant phenotype; ISO sequence orthology; ISS sequence or structural similarity

Genes annotated directly (9):
- Add1 (adducin 1): involved in, IBA; ISO
- Akap11 (A-kinase anchoring protein 11): involved in, IMP PMID:25188285
- Cdh5 (cadherin 5): involved in, IEA; ISO
- Cldn5 (claudin 5): involved in, IEA; ISO
- Dicer1 (dicer 1 ribonuclease III): involved in, IMP PMID:23239824
- F11r (F11 receptor): involved in, ISO
- Il4 (interleukin 4): involved in, ISO
- Proc (protein C, inactivator of coagulation factors Va and VIIIa): involved in, ISS; ISO
- S1pr2 (sphingosine-1-phosphate receptor 2): involved in, ISO

GO term: positive regulation of establishment of endothelial barrier
Any process that activates or increases the frequency, rate or extent of establishment of endothelial barrier.
Identifier: GO:1903142
Synonyms: up regulation of establishment of endothelial barrier; up-regulation of establishment of endothelial barrier; upregulation of establishment of endothelial barrier
Parent terms: is a positive regulation of endothelial cell development; is a regulation of establishment of endothelial barrier
Regulates: positively regulates establishment of endothelial barrier
